# gamma-secretase complex

Organism: Macaca mulatta
Source: Gene Ontology annotations
Aspect: cellular component
Evidence codes: IBA biological aspect of ancestor; IEA electronic annotation

A protein complex that has aspartic-type endopeptidase activity and contains a presenilin catalytic subunit (either PSEN1 or PSEN2), an APH1 subunit (multiple genes and splice variants exist), nicastrin (NCT), and presenilin enhancer (aka PEN-2 or Psenen), as the core complex. Variants of the complex with different subunit compositions differ in localization and specific substrates. Additionally, variants of the complex exist that contain a additional regulatory subunit as well as the four core subunits; known regulatory subunits include gamma-secretase-activating protein (aka gSAP), TMP1 (aka TMED10), and CD147 antigen (aka basigin). Gamma-secretase cleaves type I transmembrane protein substrates, including the cell surface receptor Notch and the amyloid-beta precursor protein.

Genes annotated directly (3):
- TMED10 (transmembrane p24 trafficking protein 10): part of, IEA
- APH1B (aph-1 homolog B, gamma-secretase subunit): part of, IEA; IBA
- NCSTN (nicastrin): part of, IEA

Genes annotated directly: part of, IBA; IEA (4):
APH1A, PSEN1, PSEN2, PSENEN

Identifier: GO:0070765
Synonyms: presenilin complex
Parent terms: is a plasma membrane protein complex; is a catalytic complex
